Organism: Schizosaccharomyces pombe
Source: Gene Ontology annotations
Aspect: biological process
Evidence codes: IMP mutant phenotype

Genes annotated directly (2):
- tea4 (tip elongation aberrant protein Tea4): involved in, IMP PMID:15809031
- cdc15 (F-BAR domain protein Cdc15): involved in, IMP PMID:23093943

Further genes annotated to more specific terms (7):
arf6, kin1, rgf1, ssp1, syt22, tea3, ucp3

GO term: establishment of bipolar cell polarity
The specification and formation of bipolar intracellular organization or cell growth patterns. Bipolar organization is the organization that is a mirror image along an axis from a plane.
Identifier: GO:0061171
Parent terms: is a establishment of cell polarity
Child terms with annotated genes: cell growth mode switching, monopolar to bipolar (7)
